Organism: Dictyostelium discoideum
Source: Gene Ontology annotations
Aspect: molecular function
Evidence codes: IBA biological aspect of ancestor

Genes annotated directly (2):
- DDB_G0293504 (hypothetical protein): enables, IBA
- DDB_G0271378 (hypothetical protein): enables, IBA

GO term: CC tRNA cytidylyltransferase activity
Catalysis of the reaction: a tRNA precursor + CTP = a tRNA with a 3' CC end + 2 diphosphate.
Identifier: GO:0052927
Synonyms: CC-adding tRNA nucleotidyltransferase activity; CTP:tRNA cytidylyltransferase activity
Parent terms: is a cytidylyltransferase activity; is a catalytic activity, acting on a tRNA
